Organism: Mus musculus
Source: miEAA, GO Annotations indirect mature

microRNAs (7):
mmu-let-7c-5p mmu-miR-122-5p mmu-miR-22-3p mmu-miR-34b-5p mmu-miR-449a-5p mmu-miR-451a mmu-miR-709

microRNA set: Myc-Max complex (GO:0071943)
